PMC6746687 F3
Homo sapiens, Enrichr library PFOCR Pathways 2023

Study: PMC6746687
Set type: genes read from a pathway figure of a published paper
Resource: https://pfocr.wikipathways.org/

Genes (9):
CDK2, E2F1, E2F2, ARID3A, CDK4, ATM, CDK6, PCNA, E2F3
